Escherichia coli O157:H7 str. EC4115: curated Gene Ontology annotations
Source: UniProt-GOA
Evidence codes: ISS sequence or structural similarity

glycerol kinase activity (molecular function, GO:0004370)
- glpK (Glycerol kinase): enables, ISS

magnesium ion binding (molecular function, GO:0000287)
- cof (HMP-PP phosphatase): enables, ISS

phosphatase activity (molecular function, GO:0016791)
- cof: enables, ISS

protein homodimerization activity (molecular function, GO:0042803)
- hemF (Oxygen-dependent coproporphyrinogen-III oxidase): enables, ISS

glycerol metabolic process (biological process, GO:0006071)
- glpK: involved in, ISS
